# PMC7553275-ppat.1008851.s008.xlsx-UP EAEC Genes overlap-Common To Duodenum And Colon

Organism: Homo sapiens
Source: Enrichr library Rummagene signatures
Set type: gene sets mined from supplementary tables of open-access papers
Resource: https://rummagene.com/

Labelled up (34):
- ATP5F1D (ATP synthase F1 subunit delta)
- BABAM1 (BRISC and BRCA1 A complex member 1)
- CD81 (CD81 molecule)
- CHCHD10 (coiled-coil-helix-coiled-coil-helix domain containing 10)
- COPE (coat protein complex I subunit epsilon)
- CSNK2B (casein kinase 2 beta)
- CTSD (cathepsin D)
- DDIT4 (DNA damage inducible transcript 4)
- EDN2 (endothelin 2)
- ELAVL1 (ELAV like RNA binding protein 1)
- HSPA1B (heat shock protein family A (Hsp70) member 1B)
- KLK1 (kallikrein 1)
- MAP1LC3B (microtubule associated protein 1 light chain 3 beta)
- MAP1LC3B2 (microtubule associated protein 1 light chain 3 beta 2)
- MUC1 (mucin 1, cell surface associated)
- MZT2A (mitotic spindle organizing protein 2A)
- MZT2B (mitotic spindle organizing protein 2B)
- NR1D1 (nuclear receptor subfamily 1 group D member 1)
- PCBP2 (poly(rC) binding protein 2)
- PHLDA3 (pleckstrin homology like domain family A member 3)
- PICALM (phosphatidylinositol binding clathrin assembly protein)
- RAB5A (RAB5A, member RAS oncogene family)
- RAB5C (RAB5C, member RAS oncogene family)
- RAB9A (RAB9A, member RAS oncogene family)
- RAC1 (Rac family small GTPase 1)
- RPL13 (ribosomal protein L13)
- RPL18 (ribosomal protein L18)
- RPL28 (ribosomal protein L28)
- RPS19 (ribosomal protein S19)
- RPS28 (ribosomal protein S28)
- SEC24A (SEC24 homolog A, COPII component)
- TMEM41B (transmembrane protein 41B)
- UBE2B (ubiquitin conjugating enzyme E2 B)
- YOD1 (YOD1 deubiquitinase)

Study: PMC7553275
